Signature: Bone_Heller08_284genes
Species: Homo sapiens
Database: GeneSigDB
Description: Supplementary Table 1. Genes up-regulated >4-fold after Aza-dC treatment of MM cell lines
Tissue: Bone
Study organism: Human
Platform: affy_U133A
Source paper: PMID 18172295, SuppTable11

Genes (248):
ABAT, ADAM19, ADAMDEC1, AGRN, AIRE, AKAP12, ALCAM, ALDH2, APOBEC3F, APOBEC3G, APOC1, APOE, ARNT2, ATF7IP2, ATP13A2, BCL6, BIRC3, BLK, BMP2K, BTN2A2, BUB1, CACNG3, CAPG, CAPN3, CCL19,
CCNB1, CCNF, CCNG2, CCR7, CD1E, CD200, CD86, CDC20, CDC42EP4, CDH1, CDH11, CDKN1A, CEL, CELSR1, CENPF, CEP15, CHI3L1, CHRNA1, CLDN3, CLEC7A, CLU, CNTNAP2, COL9A2, CRYBB1, CSAG2,
CSF2RB, CST7, CSTA, CTSH, CTSS, CUL7, CX3CR1, CXCL10, CXCL13, CYP1B1, CYP3A5, CYRIA, DAPP1, DAZL, DDAH2, DDX43, DHX8, DNMT3L, DOCK10, DOK4, DPEP3, EBI3, ENPP2, EPHX2, FASTKD4,
FBN1, FKBP5, FOXM1, FSCN1, FUT7, GATA3, GBP1, GCNT3, GPC4, GPM6B, GPNMB, GPSM2, H2AC11, H2AC8, H2BC8, H3C4, HCK, HERC6, HLA-DMA, HLA-DMB, HLA-DOB, HLA-DPA1, HLA-DPB1, HLA-DQA1, HLA-DQA2,
HLA-DQB1, HLA-DRA, HLA-DRB1, HLA-DRB4, HLA-DRB6, HNMT, HSD17B1, HSPA1A, ICAM1, ID1, IDH2, IER3, IFI27, IFI44, IFI44L, IFIH1, IFIT1, IFIT3, IFIT5, IFITM1, IGFBP3, IGFBP4, IGHA1, IL13RA1, IL15,
IL1R2, IL32, IL3RA, IL6R, IQSEC3, IRS2, ISG20, KCNN2, KLF4, KRT7, KYNU, L1CAM, LAMC2, LAMP3, LCP1, LDLR, LORICRIN, LPXN, LRFN4, LSP1, MAFB, MAGEA12, MAGEA3, MAGEA4, MAGEA6,
MAGEA9, MAGEB1, MAGEC1, MAP3K6, MAP3K8, MBNL2, MCAM, MICAL1, MMP9, MSR1, MUC1, MX1, MYO9B, NADSYN1, NCF1, NCF2, NCF4, NCR2, NQO1, NR4A3, NRXN1, OCA2, OLFML2B, PACSIN2, PAEP,
PDE4DIP, PECAM1, PHLDA2, PIK3CD, PIP5K1A, PLA2G4C, PLEK, PLK1, PMAIP1, PML, PPP1R16B, PRAME, PRF1, PRSS2, PTGER4, PYY, RAB13, RAB9A, RASSF2, REL, RELN, RGS1, RGS13, RIGI, RPS2,
S100A13, S100A4, S100A6, S100P, SAMSN1, SEPTIN9, SERPINF1, SLAMF7, SMARCA1, SNN, SOCS1, SOCS3, SPARC, SPIB, SSTR2, SSX1, SSX2, SSX3, SSX4, ST8SIA1, STAT1, SURF2, SYNPO, TANK, TBX3,
TFF2, TFPI, TFPT, TKTL1, TNFAIP2, TNFAIP6, TNFRSF11A, TNFRSF1B, TNFRSF25, TNFRSF4, TNFRSF9, TOP2A, TRIM22, TRIP6, TSPAN15, UBD, UPB1, USP18, VAMP8, VCAM1, VCX, XIST, ZSWIM8
